Klf5 (KLF transcription factor 5)
Rattus norvegicus, TransmiR v3, literature

Activated microRNAs (3):
- rno-mir-183: GH3, ChIP, Luciferase reporter assay; GH3, Luciferase reporter assay; PMID 29309750, 33447565
- rno-mir-145: GH3, ChIP, Luciferase reporter assay; PMID 29309750
- rno-mir-124-1: GH3, ChIP, Luciferase reporter assay; PMID 29309750
